Kinase: CSNK2A1 (casein kinase 2 alpha 1)
Organism: Homo sapiens
Source: KEA3, prePPI library (part 2 of 2)
Content: binding partners predicted by PrePPI

Interacting proteins, continued:
TRMT1L, RGS5, CDKN2C, GOSR2, EHBP1, ZNF432, BRIX1, CNBP, RPA1, RAMP1, APP, UQCR10, NWD2, ANKRD26, LYAR, VPS36, NCF4, CYB5R3, PPP1R27, PCNA, CFDP1, SAR1A, GFOD2, ZSCAN26, TAX1BP1,
TEX264, UBE2G2, SRSF5, CXCL14, H2BC26, HSPA4, U2SURP, UBR5, DDR1, RNGTT, BTRC, PSMA6, ZNF786, FES, PALS2, MAU2, ANKRD19P, MESD, ANKRD49, ZNF506, SOX7, FCF1, NIPSNAP2, MIA2, DHX16,
FER, CAMK1G, RBMY1E, SNX4, TIAL1, ARHGAP10, POMK, DSG2, RPL9, TRIB3, ZNG1F, PARD3, OBI1, TTC8, MARK1, GEMIN6, RBM7, GSK3B, NANOGP8, RPL22, MPP4, IFT54, LRRC41, RNF168, GTF3A,
WDTC1, WDR11, TOP1MT, TRPV3, EIPR1, EPB41L2, ISCU, ZNF317, PPIL1, SNRPD3, TNKS, PPIL3, CSK, STAM, KDSR, CHPF, PAPOLA, GNA12, FGFR2, RAB3A, ZPR1, PPP2R1A, OC90, DVL1P1, WDR90,
NSD2, ZNF593, ZNF624, HCK, DDX41, DRC8, RASSF5, ATP8B1, RIPK2, MAZ, AGAP7P, MTPN, BRCA1, CDK1, SH3GL3, RABGAP1, ARHGDIB, ZNF157, HADHA, N4BP2, MRPL16, EOLA2, ZSCAN21, DND1, TAF15,
EIF1, RELA, ALPK2, SRI, TXNL4B, EPHA3, POTEA, PTPRZ1, CCNI, CDC5L, ZNF558, HNRNPA2B1, CDK4, NDUFAF5, PPP2CA, PCBD2, MARK2, ELAVL1, TNNI1, DNAJC9, AMBRA1, EIF3K, MTSS2, FABP5, SNX16,
RALBP1, SLIRP, RSL24D1, H1-1, PRPF18, ETF1, KANK2, ZNF202, PRDX3, CWF19L1, GTPBP10, PTPN23, SHANK1, PLRG1, EEA1, BTK, DOLPP1, COPA, AP1G1, LSM11, SRP9, MYF5, TMPO, ESYT1, BMAL2,
EEF2, ZNF793, GART, WDR73, MAP3K7, PLA2G2D, DEPDC7, RBMY1A1, ZNF140, SUDS3, WDR20, SPOPL, ZNF264, DNAI3, PHF21A, KIN, MRPL49, JRKL, PRKCA, GEMIN7, BZW1, ARHGEF11, FEM1C, RO60, ENY2,
GLIPR2, RNF43, RPS6KA3, DERL1, ZNF431, FLNA, HMG20A, ATXN3, RWDD4, ARHGEF37, ANKFY1, USO1, DSTN, SFMBT1, SP4, NSUN2, WDPCP, DBNL, FGF19, USP22, RHEB, PHB1, ZNF484, REXO1L1P, AGGF1,
CAMK2B, RRAD, GABARAPL1, RPL24, RGS19, BTAF1, RPP14, PRNP, ANKRD66, PDRG1, PCMT1, UBR7, MCCC1, EIF2B4, CDKN1A, DICER1, COX5A, NXN, MICU3, TXNL4A, PSMG2, MIER1, UBAC1, ARAP1, SMCHD1,
EML2, KCTD3, POLR1C, TRIOBP, ZNF746, ZFYVE9, NPTN, MAGT1, MRPL24, PDIA3, POLDIP2, ARHGEF5, DCAF4, EXOSC8, UBE3A, MAPKAPK5, ZER1, TGFBR2, AGAP1, RIPK1, NBEAL2, RBM39, NOP2, PTPRF, APTX,
TTK, BRD1, EIF2AK4, MRPL28, SPTBN1, PARD3B, EED, HIGD1A, ZC3H8, ANKRD40, ACVR1, DOCK3, WDR62, VPS26C, MALSU1, GOLGA4, C1R, PIDD1, ASB2, WDHD1, HIPK4, CDC14C, UBA6, GIT1, DEDD2,
TRIM8, EPB41, HMOX2, UTP25, PLD1, TXNL1, ANKRD28, RPLP0, ACVR2B, MAPK13, BCAR1, MCPH1, ANKRD36C, TWNK, PDCD11, PVR, ZNF546, SMYD5, ACTN1, AGFG2, CHKA, WDR33, CCNYL3, MAPK3, MERTK,
PTPRJ, PTPN6, SLC30A5, SH3GLB2, NRBP2, PRKAG1, ASCC1, CHMP5, PNN, NCAN, PMM1, KIDINS220, SRMS, GABPB1, NEK3, ZNF263, ZNRF1, AURKC, VAMP2, M6PR, HECTD1, POTEJ, ZSCAN9, FAF1, POLR2G,
NTRK2, PGBD1, PPAN, HMGXB3, NCBP1, ZNF260, PRDX2, CUL1, ARHGEF19, PTPN2, TRPV5, RAB30, TRAF6, TNFAIP1, CAV1, RANBP9, SENP1, PSMD4, PTBP1, RPS27A, PPTC7, VRK1, BUB1, TCEA2, SKA2,
ITSN2, MNMIP1, HORMAD1, CUEDC2, FZD5, XIAP, FOXN3, INTS14, EXOSC9, DCAF8L2, ZNF410, PAAF1, BRWD1, PKD2L1, SNX2, CSNK1E, ZNF790, NUDT15, SHANK2, TMEM14C, SAMD11, APPL1, SOCS3, PTPRN, ZNF619,
STIM2, PEX1, POLR3F, CASP10, FOXK2, DRG1, NUAK1, MCM10, TBC1D22A, CFAP70, CFAP97, CPSF2, FOXO1, WNK3, RRAGC, RRP12, PWWP2A, MMACHC, SNRPF, NME6, RPL30, WDR43, PRRC1, PRKCZ, MXRA8,
MRPS16, PYGO1, OPA1, SRP14, EPB41L4A, WIPI1, PCBP1, IGF1R, RPS6KA1, TGFBRAP1, EPHA1, MAP2K6, MYLK4, HSH2D, CSNK2A2, PRKACG, ZFYVE1, SNRK, PITPNC1, GLRX3, CASP2, ANKRD16, ASB1, SHB, GTF3C3,
SGTB, SUPT4H1, TCEANC2, RRP1B, RNF19B, ANKRA2, PTPN21, TUT7, RANGAP1, ANKRD20A4P, PATZ1, H2AC6, ZFYVE21, STAC3, IL13RA1, POGLUT2, DNAJA1, ZBTB35, NKTR, BCL2L1, KMT2E, KLHL28, GALNT1, SNRPB2, DAPK1,
DCTD, DUSP11, MAGEA11, MORC3, GAK, SCN2B, ZSCAN30, SRP72, ZNF468, WDR70, LYST, H2BC17, DYNLL1, PRKAR1A, SECISBP2L, IGBP1, TSPAN3, PSME3, RND2, MYCBP2, RAB7A, LYPLA2, GLUL, TMX4, CYC1,
SBF1, CHMP7, UXT, GEMIN2, DBR1, RGS14, C6orf136, ZSCAN5A, RPS3, CAB39L, RCN2, ZNF700, DKC1, CTNNAL1, CSGALNACT2, FGF3, UNC119B, USP4, MMS19, UBQLN4, SFN, MDFIC, BRPF1, TLE2, RPL26,
SENP6, UBE2Q2, CUTC, NHERF1, ZNF311, ZSCAN23, RNASEH1, SUMO1, GTF2I, ZNF211, RNMT, PRDX1, UBE2I, FKBP11, CCNE2, EXD2, ZNF605, STX5, DDX39A, PDAP1, COX4I1, ELOC, EXOC1, RGS16, ZNF563,
TPCN1, TNS1, RPS23, DENND4A, ZNF439, CHAC2, FBXO7, H2BC11, RIN3, RAD23B, WDR89, STK32C, PTPN12, ZNF445, HINT2, CASP3, KLHL21, KDM5B, GLYR1, HIPK3, MAP3K11, CD5, CAPZA1, ZNF675, ZNF701,
PUF60, BNIP2, CORO1C, BTBD9, ZNF33A, LHX3, EFS, POLQ, FN3KRP, PABPC1L2A, FGF10, CAMK2D, DDRGK1, DUSP23, DCP2, NUP50, DCAF1, ISG15, EIF2A, STK31, SMC6, METTL5, SMC2, POU5F1B, HP1BP3,
ARHGEF38, HSCB, SHC2, GGCT, ANK1, CLIC5, LBR, CCNG1, MIDEAS, CHAMP1, ABCC1, SEC63, FRMD4B, APBB1IP, RPSA, ZNF148, TTLL12, CYTH2, AKT1, MAD2L2, ZIM3, ZNF184, ZFP28, GCH1, HIBADH,
PIK3R4, NEK5, U2AF1L4, KRR1, MTM1, WDFY4, PFDN5, PTPN18, DDX42, EIF2AK1, PGRMC2, FGF23, ANKRD33B, BAIAP3, SNX32, TESC, RBM48, TENT2, MOCS3, ASB4, MALT1, DNAJC11, ATP5F1A, MAP3K2, NEK10,
EIF2AK3, MAF1, SUPT16H, COA7, CNOT6, AURKA, EPS8L1, IGHG2, PSMA5, INPP5D, GORASP2, ACAT2, ZNF135, SHC3, MRPS7, PAFAH1B1, ZNF860, ATG5, UTP4, SQSTM1, TEC, CCNA2, ANKZF1, KLHL22, PFDN2,
FGF6, CDC14A, HCRTR2, RPL12, SHF, C15orf40, MTF2, PLCE1, ANKRD20A2P, ZNF649, ZNF785, RCOR2, ZNF556, GLS2, UBE2E3, GUF1, ERN1, NEU1, TNNI3, PTPRQ, USP48, RBM14, ASNS, RPS2, NELFE,
STK17A, MTMR2, HSD17B12, ESD, ABI3, PTPRH, MCL1, PSMB2, PPP1CA, ABL2, STK40, NIPSNAP3B, SCCPDH, OR10J1, DHX9, CASQ2, SBDS, SLC4A1AP, ACAP1, CDK5R1, PSMA3, PIP4K2C, EPS8L2, RPLP1, IPPK,
EMSY, SH3BP2, HMBS, UQCRH, KTI12, JAM3, SMC3, TEFM, DUSP16, CCNK, PPIB, XPO1, RPA2, IKBKB, RBM23, SH2D1B, UQCC2, ZNF426, CHORDC1, RSRC1, HNRNPK, TGFBR1, SP1, LLGL2, ANKRD24,
PRPF19, GUCY1A1, UBR1, RHOBTB1, YBX1, MAPKBP1, MCM2, UBXN2A, CIAO1, FUS, FRK, STK16, ITK, PHF10, DHPS, NCOA3, SMARCAD1, NHP2, TAF1D, PPCDC, TOMM70, TLN1, ZNF45, STK35, ANKRD65,
EGR1, UBE2J2, OTOR, VHL, ZNF566, RAD50, ASB10, DCAF6, SHQ1, CDKN3, HSPA4L, SEC31B, NSD1, RRAGD, ZNF517, CAMKV, CIAO2B, MRPL17, TAF11, APOE, NSMCE2, BCL6, PSMB4, SHOX, TOMM34,
RNF185, PPP2R5A, OGFOD1, MAP3K8, SH2D3A, GNA14, ZNF665, PFDN4, ACOT12, CHMP3, TAF12, RBMY1F, PKP4, ERLIN2, KANK1, NARS2, STK36, DHX33, MBTD1, DNAJC10, CHADL, NEDD8, ACACA, RPL22L1, DYRK1B,
GLA, FZD9, ZNF622, ZBTB14, FZD6, ZNF8, AKT2, PLCB2, CCNT1, PHACTR3, ITPR3, CSNK1A1, SEC22B, LIMA1, RBM20, KLHL24, FXR1, TTF1, LAMC1, TRAPPC2B, AK2, SRGAP3, RLIM, MTPAP, PREB,
YOD1, EDC4, RSPO2, CSNK1G3, PLAGL2, DUT, ABHD5, RBM11, TAB2, ZNF540, H2AB2, PRPF3, VEGFA, RAD21, NLE1, WDR45, XKRY, KAT6B, ZNF576, GET3, SATB1, UBL7, POLK, PBX3, HSP90AB1,
ELP4, RBFOX1, ZNF214, ENTPD5, ZNF627, PTBP3, DENND6A, NDUFA9, HMGXB4, FIBP, RSPO1, PABPC4L, RAB21, MTSS1, GNAI3, PHKG1, HIP1, ABCD3, KDM7A, AAGAB, PRDX6, ZNF37A, SSH1, CSNK2A3, DNMT3A,
CALR, CDKN2A, MVK, TUSC3, ATAD2, LRRK1, RPS4X, FBXW2, LRCH3, ANKRD26P1, ASF1B, DDX47, OTUD4, BARX1, PTPRA, ZNF879, GTF2F1, IRAK4, POLA2, ARHGAP45, SF3B4, PLEKHA8, SIN3A, CUTA, MCC,
SLC24A3, ARHGDIA, RPS6KA5, FKBP1A, SH2D4A, HMGB1, RBM38, ANKS1B, POLE3, LAMTOR5, HASPIN, RNF32, RCOR3, PKN1, SFPQ, ATP6V0A2, RHOC, CDC6, BOP1, SOX2, PAK4, MCFD2, UTP14A, PTPN3, ZSCAN22,
CHD6, SMAD5, ZNF429, ZNF354A, ZNF606, KCTD20, CDK18, AIF1L, IFT80, AKT3, LARP1, MAP3K9, FOXJ3, TSTD2, EIF1AD, SPIB, STK32A, SORBS2, TRAPPC3, RUVBL1, EDC3, DHX29, HIRA, PRKD3, MRPL18,
C1QBP, CCM2, DYNC1LI2, TRPC3, SF3B2, TDP2, PTCD3, COX5B, PLS3, FKBP10, ADD3, ROS1, PPP5C, ARFGAP1, PSMG3, WDR17, CDK5R2, NCK2, TNRC18, UBQLN1, RBMS2, ITFG1, STAT5B, NPLOC4, DENR,
RFC4, SH3RF1, IGF2R, MAPKAP1, CAMK1D, EIF2D, TLK2, ZNF292, LRRFIP2, WDR38, STRAP, NCAPD2, ZNF766, RBM28, AKAP13, CELF6, MAGEA1, PSMD10, GSKIP, CPZ, RNF38, DCAF4L2, COA1, CD2BP2, CD276,
OLA1, NFKBIA, STK11, SGF29, ILF2, PFKP, DLG1, PTPN20, KREMEN2, PSMD2, CLIC4, POLR2H, UCHL3, CASS4, WDR48, GRB10, ELOF1, FBXW11, RAP2A, LSM10, ZNHIT2, ATM, PHC2, PTPN13, MUL1,
GNAZ, PUS3, MAP3K1, PRKN, HDHD2, ERCC4, PTPN5, AXIN1, UBFD1, ZDHHC17, ZNF75D, ACTR2, CEP41, ZCCHC17, ZKSCAN5, VAPA, POTEC, SLMAP, CDKL5, INPP4A, HIPK1, MOSPD1, DTL, SET, LTV1,
TMEFF1, FLT4, EIF3F, MAST1, ZNF101, VDAC3, FBXO9, BAG2, MASTL, SNX1, ZNF7, DARS1, USP15, WDR75, TCERG1, TSLIG1, RTF2, ITGAV, GBF1, PPIL2, ZNF652, GIT2, PPA1, FKBP1B, DMTF1,
EPS8, SGK3, ZNF615, PDPK2P, WDR12, PEAR1, PDPK1, HEXIM1, KIF5C, LMTK3, PGR, MARK4, FZD3, USP11, EPHB4, ANAPC7, RAB38, ASIC3, PRKG1, SNX14, TTC27, GTF2H4, MAST3, FGFR4, DCLK3,
CERK, H2BC1, UPF3A, ATP8A2, CSNK1D, UBE2T, VRK3, WNK2, UBC, RANBP2, PLOD1, TUBB1, ARHGAP4, MAFG, UBE2B, MAP4K5, GANAB, RBAK, RBM17, ANKRD29, COG7, TBL1XR1, SUGT1, MRPL10, POLH,
RAB8A, ATAD1, PCBP2, SRSF9, ZNF713, CBLB, IMP4, CABP2, POLR2F, ZNF112, CCND1, ADAT2, APOA1, ZNF490, DDX49, SNCAIP, ZNF442, ANAPC4, EPHB2, VPS11, CETN1, NOC3L, BIN3, CCT6A, OSBP,
BBX, ASAP1, SCAF4, ZNF611, MDM4, HGS, TES, PLCG1, CIT, PUM3, PFDN6, RPL36A, TBPL1, POLD2, PSMC1, VDAC1, ZEB2, SNU13, ASAP2, PRKCQ, AIDA, DHX40, POTEE, RHOF, SPC25,
PPIP5K2, DYNLL2, CUL7, NAA25, TXNDC9, H3-4, INF2, PIP4K2A, PASK, NKAPD1, TUFM, CSN1S1, PRAG1, CREB1, NFYA, PKNOX1, BRIP1, CAPZA2, FERMT1, ARMCX3, SMAD3, SOD1, POTEG, ERGIC2, MAP3K12,
F2R, TTC21B, TIAM1, TERF1, RPS13, ANKRD44, ZNF44, RAB23, RIMS1, ARFGAP3, CDC27, PDE6D, FBXO25, U2AF2, CTNNA1, IRS1, CALD1, EIF5AL1, RIC1, MFAP3, NRDC, THEM5, REPS1, AQP4, NAF1,
VKORC1L1, ZFP90, CDKL1, EXOSC1, OSBPL9, MRPL14, KAT2A, ARPC2, ZNF253, CAMK2G, ZNF383, SEC23A, MORC2, GNAI1, PSMD8, ZFR, NAA20, AKAP8, SEC23B, ROCK2, AGRN, MGAM2, SNRPN, BBS4, EML6,
FCGR3A, PABPC4, TRMT6, CCNYL2, RPL7L1, CDK7, ZNF354C, BTBD7, MAPK11, DYRK4, WASL, RAF1, SH2D2A, POU2F1, NPHP1, HOXC9, MYL9, ZNF836, GNAT2, NANOG, ANKMY2, GNAT1, RAB33B, MAP1LC3B2, PSKH1,
STAC2, ILK, RBMS3, NOTCH4, GNPNAT1, EXT1, NUDCD1, GPS1, LCK, MDC1, RSPRY1, SUCLG2, RALB, ZMYND8, CERT1, CHP1, SIK1, USP13, TADA2A, ZNF107, CHMP2B, RPL28, EXOSC3, SRD5A3, STIM1,
AAAS, GON4L, RPL27, PTGES3, ANKRD30BL, RPL36AL, KANSL3, ZNF454, MCTS1, ZNF222, E2F4, SUB1, AGFG1, RBBP7, RSL1D1, ZNF671, NDUFAB1, METTL9, FZR1, ZNF57, PRKCB, WEE2, ARHGAP9, EPHB6, NEDD1,
PEAK1, MLX, ZNF721, H2AZ1, CAND1, EXOC3, ANXA5, RPS15, DDX24, FUT8, MTX2, TRUB2, LMNB2, SNRPA1, ERBB4, TH, FKBP15, GRK4, NCBP2, HNRNPA0, TGIF1, EXOSC10, POC1B, EPHA6, SRRM2,
TAX1BP3, PPP1R8, POC1A, ZNF165, NXF1, ZNF644, STK26, EP300, FANK1, WNK1, AGO2, PYGO2, PIM2, DGKZ, MED1, ZNF768, RBL1, THUMPD2, COPB2, SLC30A9, DEPDC1, RPL6, STKLD1, MTA3, CAMTA1,
PIM3, ZNF175, MARF1, PPP1CC, SNRNP40, LYN, NKX2-5, ETNK1, APC2, DUSP12, ANKRD34C, CBX3, UBE2C, HNRNPDL, STX12, SPOP, CSNK2A1, FKBP14, NUP107, LEMD3, TRPC4, CXXC1, ULK4, OSBPL1A, XRCC5,
AGAP3, ZFP69, AP3S2, FDX1, VPS4B, CHD9, EGFR, R3HDM1, AIM2, USP36, WDR31, CDC14B, KLHL23, INTS6L, MRPL35, TECR, UBE2S, PLCB4, AXL, ZNF79, WASHC4, FARP2, MAP4K2, ILDR1, SPAG7,
XPO4, RANBP1, FICD, EME1, DNAJA3, SOWAHA, DCUN1D1, GNB4, USP6NL, PTPRK, ASNSD1, EHMT1, ZNF304, CDC16, TDRD7, PDGFRB, NR1H3, ZNF267, NTMT1, SACS, AP3S1, RMI1, SOX17, XKRYP7, WRNIP1,
SH3BGRL, PRTG, BFAR, NIFK, LPCAT1, IRAK2, TRNAU1AP, ZCRB1, ZNF662, SNRNP25, ITPA, NUDT21, PALD1, TNK2, ARIH2, TFG, JAK2, DCUN1D5, LRRC42, BRF1, ZFPL1, PPP2R2C, AVL9, RAD52, PRKAA2,
DNAAF9, NTRK1, RPL10L, DNAJA4, ST13, KLHL20, CPEB2, CASP8, ARAF, SPECC1L, EPHA2, ASB18, ARID2, SCAND2P, H2AB1, METTL21A, ZNF213, RBBP5, ZNF285, ELOA, TCF7L2, IL6ST, RIOX1, STIP1, RIPK3,
QKI, LRRC20, CTTNBP2, ZCCHC14, POLR3K, EIF3M, LAMTOR3, LSM3, PSMB3, KCTD5, NEK2, TRAF7, POTEH, ZNF705D, TIE1, NIPSNAP1, RHOB, IGHG3, JUP, C8orf76, RNF113A, MTFMT, YLPM1, MAP4K1, IGHV1-2,
CDK11A, BHLHE40, PIAS1, ZNF226, EML4, CAMKK2, KLHDC3, ANKAR, MAPKAPK2, ARID4B, RPS24, ZNF528, R3HCC1L, KAZN, ASH1L, PLEKHA7, MPRIP, RALA, ZNF318, TYK2, GABPA, NMT1, MRPL48, FBXO42, FGF16,
TBC1D31, AHCY, ITSN1, HLCS, MINK1, MAPK14, EPS8L3, DR1, ANKS6, DEK, SH3GL1, ILRUN, AP3M1, POLR2I, SH3TC2, SRF, ATP6V1D, TRIP13, MRPL22, FAM169A, PPAT, CBX8, FGR, DCAF12, TPTE,
NMD3, WDR74, ARL6IP4, UBE2D1, AIMP1, PHF8, ZNF568, BMPR2, PSMA7, MED20, KLC2, UACA, UPF3B, CBX5, MAP2K1, PPIH, ADCK2, GGA2, DGKH, FGF2, CCNL2, PEX10, ASB16, CACHD1, NOXO1,
NEMF, KCTD10, SPART, ERP44, CORO2B, CKS2, AARS1, ADGRG2, CST3, PDGFB, NOTCH2, RABL3, H2AC11, IMP3, CKAP5, MRPS35, RHOBTB2, NIPSNAP3A, IGSF8, MIS18BP1, EXOC6, MTMR1, UBE2G1, VPS26A, RPL11,
DNA2, ZNF224, NUP88, RAB6B, SEC13, LRWD1, SEPTIN2, TBCB, IGFBP1, CRKL, ZNF77, PPP3R1, LEO1, PABPC1L, ATG16L1, RTF1, FGF1, MAP2K7, PAK1, LSG1, WSB1, FKBP9, COPG2, ZSCAN25, MICAL2,
PLS1, PDLIM1, RNF181, HMGB3, ANKK1, BAG6, FERMT2, SNRPE, RAB11A, RBM41, GALK1, TSR1, PPFIBP1, DYNC2I1, SIK2, LARP4, RCAN1, RAP1A, SLC25A5, YTHDC1, PACSIN3, PURB, MAPK7, TNNC1, FBRS,
SLC16A4, MAP3K10, PRKY, KPNA6, PDP1, CRYBB3, ZNF84, GINS3, L3MBTL2, MIDN, RRP7A, UBTD1, ANKRD42, TECPR2, ENOPH1, BAZ1A, PEA15, RASSF10, DOCK2, NRBP1, ARID1A, PTPRM, WDR87, CSNK1G2, SEC22A,
TBP, ERBB2, DDX3X, EEF1G, CAMK4, NUDCD3, THOC5, CBLL1, OAZ2, CORO7, TRAPPC2, PAK3, MAPK6, CDK10, ATPAF1, CNOT8, MAP3K6, CYB5R1, ZNF492, FRMD8, RAB4A, SUMO2, ISG20L2, PPA2, SLC25A38,
GPKOW, SND1, ZNF513, SCYL1, DCAF12L2, DEDD, DAXX, POU5F1, EPCAM, H2AJ, EIF2B2, MAPRE3, PRDX4, UBE2D2, ZRANB2, QTMAN, ZNF607, CNOT7, CEP170, WDR3, VAV1, MSN, ZNF677, EXOSC6, SNX24,
DDX1, RET, HMGCS1, PPM1A, TRIM13, USP16, DPH7, KSR2, ZFX, REXO2, YWHAG, MIB2, UHRF2, UROS, CDKN2B, ZDHHC13, MTMR4, NIM1K, PPIF, LIG4, HSPH1, PROP1, NEK6, SKIC3, NBR1,
B4GALT4, SRSF4, SOCS5, ATRN, RPL23, MRPS9, ZNF136, NR2C2, STX4, IGFBP6, PHIP, ZNF639, ARHGAP26, LEF1, ZNF561, TNS3, NCKIPSD, RBPMS, JAK3, ITGB5, KLHL36, POP5, ARFGAP2, CUL2, DVL3,
UBR2, ZNF41, ZNF527, TBL1Y, ZFP1, AURKB, ATR, BCKDK, KCTD18, OR2M4, ZNF582, GNL3, NONO, LMO4, ARMC5, BAG5, DAP3, FNBP1L, CRNKL1, ACVRL1, EIF1B, ZNF235, ZNF705A, PSMD13, USP24,
SART3, UBE2J1, ZNF761, POTEM, GNAQ, ABTB2, BAZ2B, CXADR, MYO3B, PTRH2, NKRF, CPNE3, TLK1, RHOT1, MRPL30, AKAP17A, RASSF8, CDK13, BABAM1, PPID, VTN, H2BC13, H1-0, TBCE, XK,
LGALS3, LSM7, PLPP3, OR4A4P, KIF11, CD2AP, MLH1, TXN2, RAB6A, PTPN22, NUP35, CARMIL1, STMN3, ZNF514, ATP6V1G1, SNX6, MAP3K4, ELF2, PPM1G, DIMT1, FNBP1, TNNI2, LRP6, UBR4, STAC,
GNAS, SAMSN1, MAP3K19, ARHGEF12, UBE2D3, ANKEF1, ARL6, ALG13, ZC3H7A, CDK15, INPP5B, KIF1C, USP45, YWHAH, SNRNP70, PTP4A2, OSTF1, LMNB1, OSBPL11, MIB1, PTP4A1, GLE1, CDC37, WRN, CRYBG1,
KDM2B, PAF1, RBM6, GNB2, SH3D19, TOX4, FLG, ZNF791, NUP133, WDFY1, MAK, SMC4, GALNT10, RXRB, TAF8, KDM4A, GBP2, HNRNPD, RNF139, CYCS, GTF2A1L, RPL14, GRK3, TTC13, SHC1,
EPS15, MRPL38, ATAD5, SEL1L, ELMO2, ZNF142, PIH1D1, TRIP12, FOXN2, MPHOSPH8, NXF3, STOML2, LMCD1, ABLIM1, RPS10, PPFIA4, FAM124A, MRS2, ABCF2, WDR1, RPL26L1, ZNF347, ZNF736, POLR3H, ZNF480,
FADS1, FRG1, PRKG2, ZSCAN18, RAE1, NAA11, TRPC5, SLC17A5, LSM14B, LMAN2, YEATS4, RBCK1, CSTB, BRD2, THEM4, TGS1, ZNF689, CASKIN1, DNAJC19, CDK20, NGLY1, CAMKK1, ZNF17, ACBD3, STK4,
SYNJ2, PTPN14, YTHDF3, GRIN3B, ESYT2, BRWD3, WDR18, RABIF, DMAP1, PSMD3, EFCAB14, RIN1, C1GALT1C1, ANKRD13C, ANKRD46, PARP11, MRPL45, H2BC12L, EXOC8, NUDT3, ZNF425, ZNF577, CDC7, PRKCE, RUFY2,
NCF1, TRIM59, PCF11, CCNJ, AP1S1, H2AC14, DCPS, PKN2, ZFP69B, TTC33, MAPRE1, SDHB, WDR55, ANKRD30B, CASP8AP2, RRP9, RBBP9, TESK2, NOB1, E2F6, INPP5A, TWF1, GNAO1, STK25, ARHGAP32,
TNIK, STAU2, NRP1, NRBF2, H2BC5, DHX15, RIMBP2, SMG7, EPN2, ZNF81, NXT1, CLUH, TTC36, SYNCRIP, WDR88, MBD4, PRC1, SCN10A, PILRB, MAP2K3, RAB6C, CYB5R5, NEK4, SEC61A1, PNO1,
SPTB, BARD1, PSMG1, KLC1, AIMP2, PAXIP1, RSF1, MAP3K21, STXBP5L, ERCC8, DIPK1B, MLEC, UBB, WIPI2, SH2D6, DAZL, MRPL39, NOP56, FYB1, COPS3, AP5M1, BRD9, PSMD1, DOCK5, RBM45,
RNPS1, BCAS3, TOP2A, CHCHD4, EWSR1, SLTM, ABCC3, MLST8, EIF3G, ICAM1, TRIP10, BMI1, ATF2, PARN, ANKS3, PDCD6IP, YWHAB, MTMR7, RERE, WDR19, ASB14, SRSF11, NFE2L1, EP400, FBXL6,
SEC24C, CYB5R4, CEMIP2, SMYD4, ZNF133, RAB5A, MTREX, LSM6, MAPK10, DYNLT2, BZW2, CAPZA3, SIAH2, BPHL, RNF4, SBK1, NUP37, ZNF814, HIP1R, NF2, STAM2, SNX19, FGFR3, STRN, TANC2,
SBK2, KLC4, COBLL1, POLDIP3, MOCS2, ITGB1, ANKRD61, NEDD9, PITPNB, SMAD4, SRPK2, STK33, FCGR1A, GLI2, SPATA13, CRYBB1, CABLES1, ZSCAN4, CRYGA, ZNF471, BAZ1B, EZH2, TP53, TLN2, CLNK,
PMM2, FKBP3, CSF1R, PIK3R2, DCTN1, GMNN, GTF2H3, JARID2, CRISP2, RASSF1, NCOA5, WRAP73, CHD3, BIRC6, DGUOK, KHDRBS1, ZNF548, CRADD, LETMD1, HECW2, WDR81, TAF3, CPNE8, ELOA2, IGHV3-23,
ZFP37, WDR59, PABPC1, TRMT5, FKBP2, STAP2, AAK1, PKN3, PLK4, TXNDC17, RBM5, PIP5K1A, KAT7, IFIT1B, CCND3, SPAG9, RPS17, ANKRD36, CRCP, ARL13B, H4C16, GTPBP2, ADO, SPTA1, TRIO,
RNF26, ZNF334, ZNF718, LYPLA1, EEF1E1, RBM33, DNAAF2, ANKRD34A, ERMP1, DNAJC3, DNAJC14, TEK, TRPV2, ABCF1, KRIT1, NBN, ANLN, SRPK3, CAPZB, CAD, ACOT13, TNRC6B, PKMYT1, HOMER2, ZNF846,
CDH1, CCNT2, DESI2, MXD3, PIN1, CFI, FBXW7, CMIP, NME1, ABHD17B, ELP2, TBL3, CBX2, YY1, KDR, SEPTIN7, SGK1, SCFD1, CC2D1B, HNRNPC, CERS6, DCAF12L1, FLAD1, HNF1A, PNPT1,
MAPK12, ARPC5L, STX16, RBM22, H3-5, ANKRD2, CTNNB1, PLEKHH3, CDK12, MKLN1, ZNF529, RGS10, RHOT2, ITCH, RAB13, HDAC5, ANKRD37, NDUFV1, BMPR1B, PDCD10, PPP6C, ERAL1, TUBG1, RASSF6, MYLK,
ARHGAP12, RPS8, PTPRU, STMN4, ATMIN, DPF1, ZNF34, IFRD1, NUDT1, KLHL27, SH2D4B, H2BW1, CTNND1, GCHFR, CPSF6, RBM27, CEP76, ABT1, CHURC1
